PMC7825356-8844261.f3.docx-71-TIGD5 TIGD5
Homo sapiens, Enrichr library Rummagene transcription factors

Study: PMC7825356
Set type: gene sets mined from supplementary tables of open-access papers
Resource: https://rummagene.com/

Genes (53):
- TTL (tubulin tyrosine ligase)
- PRDM16 (PR/SET domain 16)
- CCDC85C (coiled-coil domain containing 85C)
- ZNF592 (zinc finger protein 592)
- RPTOR (regulatory associated protein of MTOR complex 1)
- TMEM108 (transmembrane protein 108)
- FAM227A (family with sequence similarity 227 member A)
- VPS72 (vacuolar protein sorting 72 homolog)
- TTLL12 (tubulin tyrosine ligase like 12)
- NKTR (natural killer cell triggering receptor)
- PLEKHA8P1 (pleckstrin homology domain containing A8 pseudogene 1)
- ARIH2 (ariadne RBR E3 ubiquitin protein ligase 2)
- RICTOR (RPTOR independent companion of MTOR complex 2)
- ZNF518B (zinc finger protein 518B)
- MCOLN3 (mucolipin TRP cation channel 3)
- L3MBTL3 (L3MBTL histone methyl-lysine binding protein 3)
- CIT (citron rho-interacting serine/threonine kinase)
- CLCN4 (Cl-/H+ antiporter 4)
- PLEKHO1 (pleckstrin homology domain containing O1)
- PTGR2 (prostaglandin reductase 2)
- AGGF1 (angiogenic factor with G-patch and FHA domains 1)
- PLEKHA8 (pleckstrin homology domain containing A8)
- CCDC90B (coiled-coil domain containing 90B)
- COL4A4 (collagen type IV alpha 4 chain)
- TAOK1 (TAO kinase 1)
- GRAMD1B (GRAM domain containing 1B)
- KDM7A (lysine demethylase 7A)
- DERL3 (derlin 3)
- PRRG1 (proline rich and Gla domain 1)
- SMNDC1 (survival motor neuron domain containing 1)
- ABCF1 (ATP binding cassette subfamily F member 1)
- SUDS3 (SIN3A corepressor complex component SDS3)
- PHF20L1 (PHD finger protein 20 like 1)
- POU6F1 (POU class 6 homeobox 1)
- MNAT1 (MNAT1 component of CDK activating kinase)
- ABCG8 (ATP binding cassette subfamily G member 8)
- MRPS14 (mitochondrial ribosomal protein S14)
- FLI1 (Fli-1 proto-oncogene, ETS transcription factor)
- GPAM (glycerol-3-phosphate acyltransferase, mitochondrial)
- MDGA1 (MAM domain containing glycosylphosphatidylinositol anchor 1)
- SH2B3 (SH2B adaptor protein 3)
- TENT5A (terminal nucleotidyltransferase 5A)
- SLC25A33 (solute carrier family 25 member 33)
- ATP9A (ATPase phospholipid transporting 9A)
- POFUT3 (protein O-fucosyltransferase 3)
- RPAP2 (RNA polymerase II associated protein 2)
- ATP5F1A (ATP synthase F1 subunit alpha)
- ALX1 (ALX homeobox 1)
- TMEM98 (transmembrane protein 98)
- IKZF2 (IKAROS family zinc finger 2)
- ALG14 (ALG14 UDP-N-acetylglucosaminyltransferase subunit)
- UMPS (uridine monophosphate synthetase)
- MICAL3 (microtubule associated monooxygenase, calponin and LIM domain containing 3)
